microRNA set: CA9
Species: Homo sapiens
Database: miEAA, miRTarBase mature

microRNAs (2):
hsa-miR-26b-5p, hsa-miR-98-5p
